# ribosomal protein S6 kinase activity

Organism: Mus musculus
Source: Gene Ontology annotations
Aspect: molecular function
Evidence codes: IBA biological aspect of ancestor; IDA direct assay; IEA electronic annotation; ISO sequence orthology

Catalysis of the reaction: ribosomal protein S6 + ATP = ribosomal protein S6 phosphate + ATP.

Genes annotated directly (6):
- Rps6kb1 (ribosomal protein S6 kinase B1): enables, ISO
- Rps6ka3 (ribosomal protein S6 kinase A3): enables, IBA
- Rps6ka6 (ribosomal protein S6 kinase A6): enables, IBA
- Rps6ka2 (ribosomal protein S6 kinase A2): enables, IDA PMID:16585392; IEA; IBA
- Rps6ka1 (ribosomal protein S6 kinase A1): enables, IBA
- Rps6kb2 (ribosomal protein S6 kinase B2): enables, ISO; IEA

Identifier: GO:0004711
Parent terms: is a protein serine/threonine kinase activity
